Phenotype: Borderline intellectual disability
Species: Homo sapiens
Database: Human Phenotype Ontology gene annotations
Description: Borderline intellectual disability is defined as an intelligence quotient (IQ) in the range of 70-85.
Identifier: HP:0006889
Synonyms: Intellectual disability, borderline; Mental retardation, borderline
Parent terms: is a Intellectual disability

Genes with this phenotype in their diseases (31):
- AASS (aminoadipate-semialdehyde synthase): Hyperlysinemia (ORPHA:2203, occasional)
- ALOX12B (arachidonate 12-lipoxygenase, 12R type): autosomal recessive congenital ichthyosis 2 (OMIM:242100, 1/8)
- ALOXE3 (arachidonate epidermal lipoxygenase 3): autosomal recessive congenital ichthyosis 2 (OMIM:242100, 1/8)
- CACHD1 (cache domain containing 1): Davis-Wells syndrome (OMIM:621566, 1/1)
- CHD8 (chromodomain helicase DNA binding protein 8): intellectual developmental disorder with autism and macrocephaly (OMIM:615032, 5/37)
- CLDN11 (claudin 11): leukodystrophy, hypomyelinating, 22 (OMIM:619328, 3/3)
- DHX9 (DExH-box helicase 9): intellectual developmental disorder, autosomal dominant 75 (OMIM:620988, 1/11)
- ENTPD1 (ectonucleoside triphosphate diphosphohydrolase 1): Autosomal recessive spastic paraplegia type 64 (ORPHA:401810, frequent)
- GABRG2 (gamma-aminobutyric acid type A receptor subunit gamma2): Self-limited epilepsy with centrotemporal spikes (ORPHA:1945, occasional)
- GRIN2A (glutamate ionotropic receptor NMDA type subunit 2A): Self-limited epilepsy with centrotemporal spikes (ORPHA:1945, occasional)
- IFT172 (intraflagellar transport 172): Bardet-Biedl syndrome 20 (OMIM:619471, 1/1)
- KCNMA1 (potassium calcium-activated channel subfamily M alpha 1): Generalized epilepsy-paroxysmal dyskinesia syndrome (ORPHA:79137, occasional)
- MAGEL2 (MAGE family member L2): Prader-Willi syndrome due to paternal deletion of 15q11q13 type 2 (ORPHA:177904, occasional); Prader-Willi syndrome due to paternal deletion of 15q11q13 type 1 (ORPHA:177901, occasional); Schaaf-Yang syndrome (ORPHA:398069, frequent); 1 more
- MAU2 (MAU2 sister chromatid cohesion factor): Cornelia de Lange syndrome 7 (OMIM:621570, 1/8)
- NDN (necdin, MAGE family member): Prader-Willi syndrome due to paternal deletion of 15q11q13 type 2 (ORPHA:177904, occasional); Prader-Willi syndrome due to paternal deletion of 15q11q13 type 1 (ORPHA:177901, occasional); Prader-Willi syndrome due to maternal uniparental disomy of chromosome 15 (ORPHA:98754, frequent)
- NRAS (NRAS proto-oncogene, GTPase): Noonan syndrome 6 (OMIM:613224, 2/5)
- NUDT2 (nudix hydrolase 2): intellectual developmental disorder with or without peripheral neuropathy (OMIM:619844, 5/5)
- OCA2 (OCA2 melanosomal transmembrane protein): Prader-Willi syndrome due to paternal deletion of 15q11q13 type 2 (ORPHA:177904, occasional); Prader-Willi syndrome due to paternal deletion of 15q11q13 type 1 (ORPHA:177901, occasional); Prader-Willi syndrome due to maternal uniparental disomy of chromosome 15 (ORPHA:98754, frequent)
- PAN2 (poly(A) specific ribonuclease subunit PAN2): developmental delay with variable cardiac and renal congenital anomalies and dysmorphic facies (OMIM:621384, 1/5)
- POLD1 (DNA polymerase delta 1, catalytic subunit): immunodeficiency 120 (OMIM:620836, 2/4)
- POMK (protein O-mannose kinase): muscular dystrophy-dystroglycanopathy type C12 (OMIM:616094, 2/2)
- RAB3A (RAB3A, member RAS oncogene family): Spinocerebellar ataxia 52 (OMIM:621535, 1/1)
- SCN3A (sodium voltage-gated channel alpha subunit 3): epilepsy, familial focal, with variable foci 4 (OMIM:617935, 1/4)
- SCN8A (sodium voltage-gated channel alpha subunit 8): cognitive impairment with or without cerebellar ataxia (OMIM:614306, 1/2)
- SNRPN (small nuclear ribonucleoprotein polypeptide N): Prader-Willi syndrome due to paternal deletion of 15q11q13 type 2 (ORPHA:177904, occasional); Prader-Willi syndrome due to paternal deletion of 15q11q13 type 1 (ORPHA:177901, occasional); Prader-Willi syndrome due to maternal uniparental disomy of chromosome 15 (ORPHA:98754, frequent)
- SRPK3 (SRSF protein kinase 3): intellectual developmental disorder, X-linked 114 (OMIM:301134, 2/8)
- SRPX2 (sushi repeat containing protein X-linked 2): Self-limited epilepsy with centrotemporal spikes (ORPHA:1945, occasional)
- TONSL (tonsoku like, DNA repair protein): SPONASTRIME dysplasia (ORPHA:93357, occasional)
- TRAPPC11 (trafficking protein particle complex subunit 11): TRAPPC11-related limb-girdle muscular dystrophy R18 (ORPHA:369840, frequent)
- TRIO (trio Rho guanine nucleotide exchange factor): Micrognathia-recurrent infections-behavioral abnormalities-mild intellectual disability syndrome (ORPHA:476126, occasional)
- YY1AP1 (YY1 associated protein 1): Grange syndrome (ORPHA:79094, very frequent)
